hsa-miR-153
Homo sapiens, Harmonizome dataset TargetScan Predicted Conserved microRNA Targets

Link: http://www.targetscan.org/cgi-bin/targetscan/vert_70/targetscan.cgi?mirg=hsa-miR-153
Set type: microRNA
Association: target gene-microRNA associations predicted using conserved miRNA seed sequences
Measurement: association by computational motif search

Genes (747):
YIPF2, DSE, PLCB1, NUFIP1, GFPT2, ADAM19, KCNA1, MAP4K5, NFE2L2, HEY2, LIMS1, SLCO5A1, MOV10, ING2, CBFB, KDSR, DMD, PURA, RPL22, SUN2, TBC1D19, GLRA3, PTCH1, SGCD, DDIT4,
SPHK2, ME1, MTMR12, SERTAD2, GNPDA2, NFIB, UTRN, SYT10, TPCN1, KLF13, FHIP1A, TAGLN3, NEUROD1, HTR1F, NPTN, HNRNPA1, NFIA, PLEKHA3, KLF5, DPY19L1, PDP2, PEA15, CIB2, RIC8B, ASB7,
ITSN2, FURIN, NEUROD6, CACNB4, CLCN5, KCND1, ACTN4, UTY, FZD3, DYRK1A, PTPN3, RASA1, KMT2A, TFEC, TGFBR2, CCDC50, SGK3, ARF1, ROBO2, SH3BP4, TET2, SLC35B4, FFAR4, ANGPT1, C8orf44-SGK3,
TMED10, VWA5B2, UNC5C, RASSF4, C9orf40, ZNFX1, KDM6A, EEIG1, TTC28, PARD6B, MIMS2, RYR3, BTBD7, PBXIP1, IPO5, SMARCD2, PRDM2, GATM, GRB2, KMT2B, ANKRD50, KCTD6, USP28, EPDR1, IFFO2,
MORC3, MYCBP, MAGI1, DACH1, ZFPM2, KIF20A, MATN2, CNN3, ZBTB2, SRSF10, CITED2, ZNF385C, NEUROD4, OSBPL6, NFATC3, RNF169, SEMA4G, CAMKK2, SLC4A4, ATOSA, RBAK, VAMP2, SNAI1, JAG1, DLG2,
ATP8A1, TGFB2, RAI14, FBXL3, NAV2, UBR1, TMEM192, WIPF1, TESK2, MOSMO, ANKRD40, ZDHHC1, SEPTIN8, CLMP, SMARCA5, SORL1, GMCL1, RO60, RNF26, SEPTIN11, UXS1, ZNF385D, CELF6, SGMS2, AUTS2,
RABGAP1, CKAP4, STYX, TAF5, INHBB, DMXL2, PTPN14, ACAP3, RCHY1, TSPYL2, NOL4L, LAMP1, APP, ZCCHC2, CELF2, GALNT7, MTF2, DUSP3, ZNF592, GLCCI1, ARHGEF40, KLF3, SETD7, TENT4B, BAG4,
GAREM1, BPTF, EXT1, DOT1L, PCNX1, CMIP, BMPR2, TP53INP1, METAP1, CYFIP2, GPCPD1, RAP2B, ROCK1, SCML1, ANKRD10, CROT, CCNJ, SUN1, EFNA3, SMIM13, HLCS, PALM2AKAP2, PPARGC1B, CLCN4, TES,
LAMP5, PLPBP, TTYH3, TMSB4X, TMSB4XP8, CDK13, ZC2HC1A, FBRSL1, SPTSSB, MYCL, GNAI3, MYB, TMEM168, ZMYND11, MRE11, TMEM178A, ADGRA2, GRIP1, LGI2, CFL2, DENND1B, PPRC1, ZFYVE9, ZNRF2, PAX2,
BOD1L1, SNCA, SYN2, UBE2W, KDM5A, SLC10A3, PPM1D, CHM, MAPK1IP1L, MFAP3L, AKAP6, CALN1, RNGTT, BPNT2, HOXC11, GEM, POU4F1, PDE7A, PCDH7, HERC3, SOST, KBTBD8, WIPF2, APLP2, ZNF146,
VCL, FEM1C, PKN2, ZSCAN2, KCNQ3, FAM177A1, ANK1, ERO1B, REST, KANSL1, PTPRD, DENND4C, VPS37A, EPC1, ANO3, NR5A2, ADO, TBC1D12, SIGMAR1, NBEA, TOR1AIP1, KCNQ4, PITPNB, GAB1, SRC,
SCML2, ROCK2, FAM168B, TCERG1L, NR3C2, PHF3, GRHL3, TCEAL1, HELZ, TJP1, APC, CLVS1, KIAA1549, SLC39A10, NOVA1, ASB8, KATNIP, PDE3B, B4GALT1, KCNIP2, DCAF5, SMURF1, TRIO, MFHAS1, SH2B3,
PIK3R1, CHD1, ACVR1B, FRS2, ATP2A2, PTPRE, PIP4P2, C2CD2, SNAP25, ABHD13, PTF1A, PAIP1, PTEN, CAPN15, IARS1, FAM124A, MTDH, FGFR2, TRMT13, SMAD5, ADAMTS8, IQCK, RGS7BP, PRDM16, UNKL,
TENT4A, BEND4, CPEB2, RANBP2, MPPED2, CUX1, STK16, PLPPR4, DESI2, LRCH1, NEUROD2, ZZEF1, KCNA4, IRS2, LATS1, PDS5A, PTGFRN, PPP1R12B, PLEKHM1, ARL4A, IRX2, HDLBP, JAKMIP3, GLCE, CAP1,
KCTD5, RSBN1, USP36, PXDN, KCNIP4, PAXBP1, KCNB1, ACOT13, TFDP2, WWP1, SLC35A3, SCRT2, GPR158, STX1B, ARID1A, TLCD4, SMARCC1, PIGA, ELAVL2, LMX1A, SLC9A9, AZIN2, RBBP5, CHST15, EFNB2,
SPOPL, SACS, ZEB2, TRPS1, MEF2A, KCNMB2, KREMEN1, TP53INP2, GLS, ZNF521, PDGFA, KCNH7, SOX11, AZIN1, SCAMP5, FOXO3, SSH1, STMN2, ZNF609, RYK, RBM26, SPTY2D1, CCSER2, PRRC1, RYR2,
IFNAR2, TMEM25, ARPP19, ATP2C1, CREBBP, XYLT2, SLC36A2, MCL1, ORC2, IGF1R, MYO16, AKAP7, HOXC8, NRARP, SATB1, NAV3, CREB5, SIX3, PTBP1, FBXO33, GPR4, DLGAP2, ARHGAP23, CCSAP, HECW1,
ZCCHC14, TXLNG, UBE2K, UBFD1, PKHD1, NEFM, ADD1, RCAN2, TBX2, OTUD4, AGO3, FAM168A, GRIK2, DCP1A, ARID4A, SAR1B, FXR1, ZBTB43, IDE, RHOU, DKK2, KCTD9, SOCS2, SNPH, PHF13,
PHOSPHO1, ZNF704, ABAT, CASK, ZBTB21, ELOC, SLC24A4, SLC26A7, RAB11FIP2, ZNF879, SRSF1, CDH13, C17orf75, NEK9, SPTBN4, SYN1, SYT2, TMEM170B, FMR1, LRRC57, SSBP3, GPHN, ATP6V1C1, KCNC1, KCNK3,
YTHDC1, KLHL5, BCL11A, MON2, FAM135B, ANK3, LINGO3, SLAIN2, HS6ST1, TSC22D4, VASH2, DLL4, RICTOR, SCN3A, CADM2, ORC4, ATXN7L3B, ZSWIM5, MAFA, QKI, RAB7A, NCAM2, TSHZ1, PPP3CA, FAM171A1,
SLC6A15, GAN, EPHA4, APBB2, CUX2, JARID2, ZNF217, SESTD1, BAHCC1, FERMT2, TBX3, STIMATE, DPYSL5, SBNO2, PCDHGA3, PCDHGA2, PCDHGA10, PCDHGC4, PCDHGA8, DOC2A, PCDHGA1, PCDHGA5, PCDHGA7, PCDHGB7, PCDHGA4,
PCDHGC5, PCDHGB5, PCDHGB2, PCDHGA6, PCDHGA9, PCDHGB4, PCDHGB6, PCDHGB1, PCDHGA12, PCDHGC3, PCDHGA11, PCDHGB3, PKNOX2, ZDHHC20, GXYLT1, PPARGC1A, OTX2, BACH2, TMEM64, MKNK2, TLK1, TRHDE, TMEM181, NF1, CANX,
TNRC6A, MIDEAS, CLTC, NAA50, MYO5A, ATP2B2, TRAK2, FAT3, MEF2C, SH3KBP1, ASXL1, ZDHHC2, ASIC2, CRMP1, ZMAT3, DCP2, ARK2C, RCOR1, RFFL, SLC38A1, ZNF654, LAMC1, KCNAB1, LDLRAD4, SPRED1,
NHSL3, C6orf120, MIER3, FAT2, PDE4D, SEMA4F, MICAL3, ARNT, UNC5A, EIF1AX, IKZF1, RPS6KB1, CAMK2G, BSN, CACNA1B, MDGA2, DNM3, SLC30A3, JOSD1, DCC, EML6, MAT2A, LARP1, STEAP2, KCNK10,
VEZF1, XKR4, PCDHAC1, PCDHA10, TAF4, KLHL3, PCDHA11, NEBL, PCDHA13, PCDHA12, PCDHAC2, PCDHA6, PCDHA5, PCDHA1, PCDHA9, PCDHA7, PCDHA8, PCDHA4, PCDHA3, PCDHA2, SCN5A, SLC9A6, NUP58, RTN4RL1, TNRC6C,
IPO7, SPTBN1, SS18, CRTC1, ZBTB7B, TNRC6B, SYT4, NXPE3, EFHD2, SIX4, NUDT4, UBN2, TRMT9B, DCLK1, SP3, C5orf24, SP8, DAGLA, NMT2, PCLO, POU2F1, SUSD6, FOXO1, PHIP, ZSWIM6,
AIDA, UBE3B, JADE1, CADM3, ZNF518A, MITF, TM9SF3, XYLT1, LCOR, LPGAT1, ONECUT2, CEP350, ZCCHC24, ELL2, SYT1, TET3, CCBE1, ACVR2A, PRKAB2, MBTD1, STIM2, OTUD7B, IKZF2, ZNF148, TIA1,
PTAR1, TBC1D30, SOX6, SSH2, ATP2B4, ZFAND3, ANKRD52, SNTB2, WDR26, TCF4, INO80D, FLRT2, USP46, UBE2G1, BBX, WWC2, C21orf91, SKI, HCFC2, USF3, ZBTB34, DVL3, ENAH, NUFIP2, PHF21A,
STRN, FRMPD4, ZMIZ1, KDM7A, PLXNA4, AGO1, ZC3H12C, MAPK4, AFF1, CCND2, ATP13A3, USP31, FBXO32, RABL3, MBNL3, CACNA1C, FOXN3, ZNF652, GRIK3, STXBP5L, ATXN1L, KPNA4, ATAD2B, WASF2, PXMP4,
CBX5, OPHN1, KCNA6, PRTG, GATAD2A, CDON, FGD4, CPEB4, AAK1, ILRUN, TAOK1, CYTH3, E2F3, GATAD2B, RUNX1T1, NAV1, TRAF3, NFYA, AFF4, MTF1, GRIP2, SLC1A2
